Pathway: The AIM2 inflammasome
Species: Rattus norvegicus
Database: Reactome, Enrichment Map gene sets
Identifier: 10185737
Note: members projected from human orthologs

Genes (1):
- Aim2 (absent in melanoma 2)
